UPCI-SCC-152
Homo sapiens, Enrichr library DepMap WG CRISPR Screens Broad CellLines 2019

Set type: genes whose CRISPR knockout reduces the fitness of a cancer cell line
Resource: https://depmap.org/

Genes (313):
CWC25, DTHD1, HAX1, INTS12, ZFAND5, CPAMD8, ARV1, NFATC2IP, SH3PXD2A, PSAT1, UBE4B, CIB4, FRG1, ZBTB7B, H2AC18, NUP37, H2BC3, GLI4, LIN54, SPAG5, CRB2, TMEM242, OR2A1, ELOF1, OR2A4,
RPS10, SRRD, TRIT1, ODAD1, MAFF, UBE2O, PTMA, RANBP10, CAND1, GTF2F1, KHDRBS1, HCRTR1, CENPP, CRIPT, IBA57, APC, NDUFS8, STXBP3, CCDC12, TAF5L, RAC3, GPATCH8, H2BC18, KLF7, CAPN9,
KRTAP10-9, PIGS, RFC1, ABT1, ZNF169, ATP5PB, NAV1, NSMCE4A, SLC16A5, ZBTB7A, TADA1, DHX35, TYMS, CBLN1, MCRS1, DDN, TPTE2, RAB4A, NDUFB7, TSC22D2, ANHX, CASC3, SLC38A2, TFAP2C, TNFSF10,
CD2BP2, TAF6L, MYO18A, USP17L5, KPNA6, CIZ1, RBX1, ZNG1A, LURAP1, PLEKHN1, CLK2, NUP58, DPF2, TMED10, LARP1, PFDN4, GUCA2A, LINC02875, OSBP, KRTAP5-9, MXRA7, DND1, ACD, H2BC15, POLR2M,
KRT18, HCN2, STRA13, DNMT1, FAM110C, MED15, DPPA2, MATN1, CWF19L1, DNM1, UBE2C, IGF2BP2, DHX38, FAAP100, FREY1, DTX2, PEX1, E2F1, ZER1, ZNF469, MPP3, COP1, MZF1, CIRSR, MEIOC,
REXO2, FOXL2, PCED1B, YWHAZ, TRNP1, HNRNPA1L2, ZNF335, TRIM49C, EXOC2, H2BC10, TRNAU1AP, NDUFB2, GIGYF2, NDUFA13, CDH5, CIBAR2, SGPP1, PRMT2, TIGD1, GRHL2, EGLN2, LARP4, LCN6, TBP, CRAMP1,
ISYNA1, TUBB4B, ZNF835, DET1, NIPAL2, SET, PDE12, MRTFA, ADAT3, TULP1, OR4N2, ATP23, MEX3A, SLX9, CKS1B, ASF1B, ATP5PO, NGDN, SNRPB2, SLC25A48, NUP50, SLC25A22, MAD2L1BP, SETD5, ABCG1,
WDR83, ABCB10, KRTAP15-1, CAMLG, ZNF506, GOLGA6L6, PCMTD2, KMT2D, LCN8, NDUFAF7, ATP1B3, CDKN2AIP, SUPT20H, FAAP20, ERI1, ATP5MG, KHDC4, MRPL44, PRODH, FDX1, ARPC2, KCNA10, TRIP13, CYP4F11, ACTL7A,
HSD11B1, DGCR8, NF1, NOXA1, STX4, KCNK4, BRD2, RFFL, WBP1L, COG7, HSPA1A, CSDE1, RPL22L1, CR1L, H2BC21, NPIPB6, SERF2, ATXN10, FLT3, KCTD10, MYT1, AAAS, ERMP1, DAZAP1, CCDC78,
DCAF15, TP63, FLII, CLDN19, PPM1J, DDA1, ERBB2, TUBD1, PDS5A, EIF3J, PSMD9, CIT, WBP4, ASCL5, CHTF18, OR3A3, ZNF513, DYRK1A, INS, LUC7L2, HERC2, PCNT, CHLSN, RNF123, BTAF1,
GATAD2A, ESPN, CDK5RAP2, PRPF39, OVCA2, WDR38, SPDYE1, POTEC, SMARCA5, C8orf33, MKI67, FBXW11, HNRNPA2B1, CTBP2, SMAGP, MED24, SOX2, GOLGA8N, COA5, HSD3B1, BARHL2, PGBD2, FBXO28, LIN52, PRP4K,
XPR1, SHE, TBC1D29P, POTEI, SNX22, KRTAP10-8, MAEA, HS6ST1, MINDY2, UCN, C16orf86, ZNF691, TWF1, JHY, GFPT1, HSD11B1L, CDH15, ARMH1, MUC20, SLBP, GPATCH1, RHPN1, PDZK1IP1, FLYWCH1, MYO9B,
ARSA, BLM, BBLN, MSRB1, TEKTL1, DROSHA, MAP2K7, SLC4A1AP, TADA2B, SAMD4B, RAD54L2, COG6, ADSS2
